Organism: Homo sapiens
Source: Probes & Drugs

Targets (54):
- 1272966: biochemical pActivity 6.58
- BLM (BLM RecQ like helicase): biochemical pActivity 5.1
- CA: biochemical pActivity 6.59; cellular pActivity 6.59
- CA1 (carbonic anhydrase 1): inhibitor; biochemical pActivity 7.25
- CA10 (carbonic anhydrase 10 (inactive)): inhibitor
- CA11 (carbonic anhydrase 11 (inactive)): inhibitor
- CA12 (carbonic anhydrase 12): inhibitor; biochemical pActivity 4.96
- CA13 (carbonic anhydrase 13): inhibitor; biochemical pActivity 6.37
- CA14 (carbonic anhydrase 14): inhibitor; biochemical pActivity 5.28
- CA15: biochemical pActivity 6.2
- CA2 (carbonic anhydrase 2): inhibitor; biochemical pActivity 7.46
- CA3 (carbonic anhydrase 3): inhibitor; biochemical pActivity 5.07
- CA4 (carbonic anhydrase 4): inhibitor; biochemical pActivity 4.74
- CA5A (carbonic anhydrase 5A): biochemical pActivity 7.69
- CA5B (carbonic anhydrase 5B): inhibitor; biochemical pActivity 5.22
- CA6 (carbonic anhydrase 6): inhibitor; biochemical pActivity 6.34
- CA7 (carbonic anhydrase 7): inhibitor; biochemical pActivity 6.93
- CA8 (carbonic anhydrase 8 (inactive)): inhibitor
- CA9 (carbonic anhydrase 9): inhibitor; biochemical pActivity 8.29
- CACNA1G (calcium voltage-gated channel subunit alpha1 G): inhibitor
- CACNA1H (calcium voltage-gated channel subunit alpha1 H): inhibitor
- CACNA1I (calcium voltage-gated channel subunit alpha1 I): inhibitor
- CAN2: biochemical pActivity 6.01
- CYNT: biochemical pActivity 6.65
- CYP3A4 (cytochrome P450 family 3 subfamily A member 4): biochemical pActivity 4.5
- GABRA1 (gamma-aminobutyric acid type A receptor subunit alpha1): binding agent
- GABRA2 (gamma-aminobutyric acid type A receptor subunit alpha2): binding agent
- GABRA3 (gamma-aminobutyric acid type A receptor subunit alpha3): binding agent
- GABRA5 (gamma-aminobutyric acid type A receptor subunit alpha5): binding agent
- GABRG1 (gamma-aminobutyric acid type A receptor subunit gamma1): binding agent
- GABRG2 (gamma-aminobutyric acid type A receptor subunit gamma2): binding agent
- GABRG3 (gamma-aminobutyric acid type A receptor subunit gamma3): binding agent
- LMNA (lamin A/C): biochemical pActivity 6.05
- MAO: biochemical pActivity 4.51
- MAOA (monoamine oxidase A): inhibitor
- MAOB (monoamine oxidase B): inhibitor; biochemical pActivity 5.51
- MTCA1: biochemical pActivity 4.54
- MTCA2: biochemical pActivity 6.06
- NCE103: biochemical pActivity 6.03
- NFO: biochemical pActivity 6.75
- SCN10A (sodium voltage-gated channel alpha subunit 10): blocker; drug target
- SCN11A (sodium voltage-gated channel alpha subunit 11): blocker; drug target
- SCN1A (sodium voltage-gated channel alpha subunit 1): blocker; drug target
- SCN1B (sodium voltage-gated channel beta subunit 1): inhibitor
- SCN2A (sodium voltage-gated channel alpha subunit 2): blocker; drug target
- SCN2B (sodium voltage-gated channel beta subunit 2): inhibitor
- SCN3A (sodium voltage-gated channel alpha subunit 3): blocker; drug target
- SCN3B (sodium voltage-gated channel beta subunit 3): inhibitor
- SCN4A (sodium voltage-gated channel alpha subunit 4): blocker; drug target
- SCN4B (sodium voltage-gated channel beta subunit 4): inhibitor
- SCN5A (sodium voltage-gated channel alpha subunit 5): blocker; drug target
- SCN7A (sodium voltage-gated channel alpha subunit 7): blocker; drug target
- SCN8A (sodium voltage-gated channel alpha subunit 8): blocker; drug target
- SCN9A (sodium voltage-gated channel alpha subunit 9): blocker; drug target

Compound: ZONISAMIDE
